Organism: Mus musculus
Source: MSigDB 2026.2.Mm, Mammalian Phenotype Ontology

Members (26):
- Ovch2 (ovochymase 2)
- Lypd4 (Ly6/Plaur domain containing 4)
- Ly6k (lymphocyte antigen 6 family member K)
- Adam2 (a disintegrin and metallopeptidase domain 2)
- Nectin2 (nectin cell adhesion molecule 2)
- Spem2 (SPEM family member 2)
- Nicol1 (NELL2 interacting cell ontogeny regulator 1)
- Catsperz (cation channel sperm associated auxiliary subunit zeta)
- Enkur (enkurin, TRPC channel interacting protein)
- Acrbp (proacrosin binding protein)
- Calr3 (calreticulin 3)
- Adam1a (a disintegrin and metallopeptidase domain 1a)
- Prss37 (serine protease 37)
- Ace (angiotensin I converting enzyme)
- Pgap1 (post-GPI attachment to proteins 1)
- Pdilt (protein disulfide isomerase-like, testis expressed)
- Foxi1 (forkhead box I1)
- Prss55 (serine protease 55)
- Tex101 (testis expressed gene 101)
- Prss59 (serine protease 59)
- Tmprss12 (transmembrane (C-terminal) protease, serine 12)
- Adam5 (a disintegrin and metallopeptidase domain 5)
- Cftr (CF transmembrane conductance regulator)
- Ros1 (Ros1 proto-oncogene, receptor tyrosine kinase)
- Pmis2 (PMIS2 transmembrane protein)
- Slc22a14 (solute carrier family 22 (organic cation transporter), member 14)

Gene set: MP_ABNORMAL_SPERM_MIGRATION_IN_FEMALE_GENITAL_TRACT
any anomaly in the ability of ejaculated sperm to migrate through the female genital tract to reach the oocyte in the oviduct; during their transit in the female tract, sperm encounter different environments with various mechanical and biochemical properties; to complete the journey, each sperm has to swim in a highly viscous medium in the cervix, avoid immunological detection in the uterus, cross the uterotubal junction, and ascend into the oviduct isthmus to ultimately reach the site of fertilization, the ampullary region of the oviduct
Exact source: MP:0031011
